GO term: deaminase binding
Species: Mus musculus
Database: Gene Ontology annotations
Description: Binding to an enzyme that catalyzes the removal of an amino group from a substrate, producing ammonia (NH3).
Identifier: GO:1990827
Parent terms: is a enzyme binding
Aspect: molecular function
Evidence codes: ISO sequence orthology

Genes annotated directly (1):
- Hnrnpc (heterogeneous nuclear ribonucleoprotein C): enables, ISO
